Organism: Homo sapiens
Source: Probes & Drugs

Targets (4):
- FFP: biochemical pActivity 4.45
- FTL (ferritin light chain): biochemical pActivity 4.65
- ALDH1A1 (aldehyde dehydrogenase 1 family member A1): biochemical pActivity 4.65
- HPGD (15-hydroxyprostaglandin dehydrogenase): biochemical pActivity 4.75

Compound: WAY-385832
